GOBP_POSITIVE_REGULATION_OF_OSTEOBLAST_DIFFERENTIATION
Homo sapiens, MSigDB 2026.2.Hs, GO biological process

positive regulation of osteoblast differentiation

Exact source: GO:0045669

Members (65):
- WNT3 (Wnt family member 3)
- RUNX2 (RUNX family transcription factor 2)
- ACVR1 (activin A receptor type 1)
- ATRAID (all-trans retinoic acid induced differentiation factor)
- IFITM1 (interferon induced transmembrane protein 1)
- LRP3 (LDL receptor related protein 3)
- FERMT2 (FERM domain containing kindlin 2)
- FFAR4 (free fatty acid receptor 4)
- OXTR (oxytocin receptor)
- PPP3CA (protein phosphatase 3 catalytic subunit alpha)
- TP63 (tumor protein p63)
- CCN1 (cellular communication network factor 1)
- ZHX3 (zinc fingers and homeoboxes 3)
- SUCO (SUN domain containing ossification factor)
- WNT7B (Wnt family member 7B)
- BMPR1B (bone morphogenetic protein receptor type 1B)
- CTNNBIP1 (catenin beta interacting protein 1)
- IL6 (interleukin 6)
- NPNT (nephronectin)
- IGF1 (insulin like growth factor 1)
- TMEM119 (transmembrane protein 119)
- MIR20A (microRNA 20a)
- MEF2C (myocyte enhancer factor 2C)
- LTF (lactotransferrin)
- WWTR1 (WW domain containing transcription regulator 1)
- BMP4 (bone morphogenetic protein 4)
- GDPD2 (glycerophosphodiester phosphodiesterase domain containing 2)
- SMAD5 (SMAD family member 5)
- MIR20B (microRNA 20b)
- DNAI3 (dynein axonemal intermediate chain 3)
- ACVR2B (activin A receptor type 2B)
- MIR548D1 (microRNA 548d-1)
- PRKD1 (protein kinase D1)
- IL6R (interleukin 6 receptor)
- NPPC (natriuretic peptide C)
- FBN2 (fibrillin 2)
- CCN4 (cellular communication network factor 4)
- MIR3648-1 (microRNA 3648-1)
- FZD1 (frizzled class receptor 1)
- TENT5A (terminal nucleotidyltransferase 5A)
- SCUBE3 (signal peptide, CUB domain and EGF like domain containing 3)
- ILK (integrin linked kinase)
- BMP7 (bone morphogenetic protein 7)
- BMPR1A (bone morphogenetic protein receptor type 1A)
- HGF (hepatocyte growth factor)
- DDR2 (discoidin domain receptor tyrosine kinase 2)
- MIR210 (microRNA 210)
- PRMT3 (protein arginine methyltransferase 3)
- WNT4 (Wnt family member 4)
- YAP1 (Yes1 associated transcriptional regulator)
- GDF10 (growth differentiation factor 10)
- LRP5 (LDL receptor related protein 5)
- MIR29B1 (microRNA 29b-1)
- NELL1 (neural EGFL like 1)
- BMPR2 (bone morphogenetic protein receptor type 2)
- MIR27A (microRNA 27a)
- FBXO5 (F-box protein 5)
- SOX11 (SRY-box transcription factor 11)
- MIR200C (microRNA 200c)
- IL6ST (interleukin 6 cytokine family signal transducer)
- MIR21 (microRNA 21)
- ACVR2A (activin A receptor type 2A)
- TAOK3 (TAO kinase 3)
- CNR2 (cannabinoid receptor 2)
- BMP6 (bone morphogenetic protein 6)
